Set: GOBP_REGULATION_OF_RENIN_SECRETION_INTO_BLOOD_STREAM
Species: Mus musculus
Database: MSigDB 2026.2.Mm, GO biological process
Description: regulation of renin secretion into blood stream
Exact source: GO:1900133

Members (6):
Gja5, Pde1c, F2r, Or51e2, Kcnn4, F2rl1
